# intellectual developmental disorder with seizures and dysmorphic facies

Organism: Mus musculus
Source: Alliance of Genome Resources disease annotations
Evidence codes: IEA electronic annotation

An autosomal dominant intellectual developmental disorder characterized by mildly impaired intellectual development, learning difficulties, and early-onset seizures that are well controlled by medication that has material basis in heterozygous mutation in the UNC13A gene on chromosome 19p13.

Associated genes (1):
- Unc13a (unc-13 homolog A): implicated via orthology, IEA based on UNC13A (Hsa)

Identifier: DOID:0061254
Parent terms: is a autosomal dominant intellectual developmental disorder
